# miRNA processing

Organism: Drosophila melanogaster
Source: Gene Ontology annotations
Aspect: biological process
Evidence codes: IEA electronic annotation; IMP mutant phenotype

A process leading to the generation of a functional miRNA. Includes the cleavage of stem-loop RNA precursors into microRNAs (miRNAs). miRNAs are a class of small RNAs that primarily silence genes by blocking the translation of mRNA transcripts into protein, or by increasing the degradation of non-protein-coding RNA transcripts.

Genes annotated directly (4):
- drosha (drosha): involved in, IEA
- Nbr (Nibbler): involved in, IMP PMID:26718004
- AGO1 (Argonaute-1): involved in, IMP PMID:15231716
- Dcr-1 (Dicer-1): involved in, IMP PMID:15066283

Further genes annotated to more specific terms (7):
- pasha (partner of drosha)
- Cbp80 (cap binding protein 80)
- lin-28 (lin-28)
- Pus10 (Pseudouridine synthase 10)
- loqs (loquacious)
- Ars2 (Arsenic resistance protein 2)
- Cbp20 (cap binding protein 20)

Identifier: GO:0035196
Synonyms: gene silencing by miRNA, production of miRNAs; microRNA biogenesis; microRNA processing; microRNA-mediated gene silencing, production of microRNAs; miRNA maturation; miRNA-mediated gene silencing, production of miRNAs
Parent terms: is a regulatory ncRNA processing
Child terms with annotated genes: primary miRNA processing (6); pre-miRNA processing (5); pre-miRNA 3'-end processing (1)
